Organism: Homo sapiens
Source: miEAA, NPInter mature

microRNAs (13):
- hsa-miR-27b-3p
- hsa-miR-501-3p
- hsa-miR-655-3p
- hsa-miR-381-3p
- hsa-miR-499a-3p
- hsa-miR-208a-3p
- hsa-miR-300
- hsa-miR-374c-5p
- hsa-miR-342-3p
- hsa-miR-208b-3p
- hsa-miR-502-5p
- hsa-miR-224-5p
- hsa-miR-18b-5p

microRNA set: CTD-2541J13.2
